Organism: Bos taurus
Source: Gene Ontology annotations
Aspect: biological process
Evidence codes: IEA electronic annotation

Genes annotated directly (1):
- RAD50 (RAD50 double strand break repair protein): involved in, IEA

Further genes annotated to more specific terms (1):
TERF2

GO term: regulation of mitotic recombination
Any process that modulates the frequency, rate or extent of DNA recombination during mitosis.
Identifier: GO:0000019
Parent terms: is a regulation of DNA recombination
Regulates: regulates mitotic recombination
Child terms with annotated genes: regulation of telomere maintenance via recombination (1); negative regulation of mitotic recombination (1)
